# anterior/posterior axis specification, embryo

Organism: Homo sapiens
Source: Gene Ontology annotations
Aspect: biological process
Evidence codes: IDA direct assay; IEA electronic annotation; IMP mutant phenotype; ISS sequence or structural similarity; NAS non-traceable author statement; TAS traceable author statement

The specification of the anterior/posterior axis of the embryo by the products of genes expressed maternally and genes expressed in the zygote.

Genes annotated directly (7):
- CRIPTO (cripto, EGF-CFC family member): involved in, ISS
- FZD5 (frizzled class receptor 5): involved in, IDA PMID:9054360
- HOXD8 (homeobox D8): involved in, NAS PMID:2568311
- TASOR (transcription activation suppressor): involved in, ISS; IEA
- TBX3 (T-box transcription factor 3): involved in, IMP PMID:9207801
- TBXT (T-box transcription factor T): involved in, TAS PMID:8963900
- WNT5A (Wnt family member 5A): involved in, IEA

Further genes annotated to more specific terms (11):
BASP1, DCANP1, NEUROG1, PLD6, TDRD1, TDRD5, TDRD6, TDRD7, TDRKH, TIFAB, WT1

Identifier: GO:0008595
Parent terms: is a embryonic axis specification; is a anterior/posterior axis specification; part of tripartite regional subdivision
Child terms with annotated genes: zygotic determination of anterior/posterior axis, embryo (5); maternal determination of anterior/posterior axis, embryo (6)
